Pathway: thiamin salvage III
Species: Saccharomyces cerevisiae
Database: YeastCyc, ConsensusPathDB

Genes (1):
- THI80 (thiamine diphosphokinase)
